Organism: Arabidopsis thaliana
Source: Gene Ontology annotations
Aspect: molecular function
Evidence codes: IBA biological aspect of ancestor; IDA direct assay; IMP mutant phenotype

Genes annotated directly (3):
- AAP1 (amino acid permease 1): enables, IMP PMID:25005136
- AT3G01760: enables, IMP PMID:25005136
- BAT1: enables, IDA PMID:19199104; IBA

GO term: L-alanine transmembrane transporter activity
Enables the transfer of L-alanine from one side of a membrane to the other. L-alanine is the L-enantiomer of 2-aminopropanoic acid.
Identifier: GO:0015180
Parent terms: is a L-amino acid transmembrane transporter activity; is a alanine transmembrane transporter activity
